# external side of apical plasma membrane

Organism: Caenorhabditis elegans
Source: Gene Ontology annotations
Aspect: cellular component
Evidence codes: IDA direct assay

The leaflet the apical region of the plasma membrane that faces the extracellular side of the cell, including any protein embedded in, attached to, or peripherally associated with it.

Genes annotated directly (2):
- asp-1 (Aspartic protease 1): located in, IDA (part of intestinal cell) PMID:10854422
- let-653 (Protein let-653): located in, IDA PMID:27482894

Identifier: GO:0098591
Parent terms: is a external side of plasma membrane; part of apical plasma membrane
